Organism: Mus musculus
Source: Gene Ontology annotations
Aspect: cellular component
Evidence codes: IBA biological aspect of ancestor; IDA direct assay; IEA electronic annotation; ISO sequence orthology; ISS sequence or structural similarity; TAS traceable author statement

Genes annotated directly (19):
- Fbn2 (fibrillin 2): located in, TAS PMID:20855508; IDA PMID:24348270; IDA (part of lens capsule) PMID:26405179; IDA (part of ciliary body) PMID:26405179; 3 more
- Col6a3 (collagen, type VI, alpha 3): located in, TAS PMID:16893474
- Vtn (vitronectin): located in, TAS PMID:16893474; IEA
- Adamts10 (ADAM metallopeptidase with thrombospondin type 1 motif 10): located in, ISO
- Col6a2 (collagen, type VI, alpha 2): located in, TAS PMID:16893474; IEA
- Ltbp4 (latent transforming growth factor beta binding protein 4): located in, IDA PMID:19349279
- Mfap5 (microfibrillar associated protein 5): is active in, IBA | located in, TAS PMID:10848613; TAS PMID:23962539; ISS
- Col16a1 (collagen, type XVI, alpha 1): located in, TAS PMID:16893474; TAS PMID:23962539; IEA
- Vcan (versican): located in, TAS PMID:16893474
- Col6a1 (collagen, type VI, alpha 1): located in, TAS PMID:16893474; IEA
- Ltbp1 (latent transforming growth factor beta binding protein 1): located in, IDA PMID:19349279; IEA; ISO
- Mfap3 (microfibrillar-associated protein 3): located in, TAS PMID:23962539
- Mfap2 (microfibrillar-associated protein 2): is active in, IBA | located in, TAS PMID:23962539; IDA (part of lens capsule) PMID:26405179; IDA (part of ciliary body) PMID:26405179; ISO | part of, IEA
- Thsd4 (thrombospondin, type I, domain containing 4): located in, IDA PMID:19940141; TAS PMID:23962539; ISO
- Fbn1 (fibrillin 1): located in, TAS PMID:20855508; IDA (part of lens capsule) PMID:26405179; IDA (part of ciliary body) PMID:26405179; TAS PMID:7744963; 2 more
- Mfap1a (microfibrillar-associated protein 1A): is active in, TAS PMID:23962539 | located in, ISO
- Mfap4 (microfibrillar-associated protein 4): located in, TAS PMID:23962539; IEA; ISO
- Mfap1b (microfibrillar-associated protein 1B): is active in, TAS PMID:23962539 | located in, ISO
- Hspg2 (perlecan (heparan sulfate proteoglycan 2)): located in, TAS PMID:16893474; IEA

GO term: microfibril
Extracellular matrix components occurring independently or along with elastin. Thought to have force-bearing functions in tendon. In addition to fibrillins, microfibrils may contain microfibrillar-Associated Proteins (MFAPs): MFAP1, MFAP2 (also known as MAGP-1), MFAP3, MFAP4, and MFAP5 (also known as MAGP-2).
Identifier: GO:0001527
Synonyms: extended fibrils
Parent terms: is a supramolecular fiber; part of elastic fiber
